Factor: Q16637
Species: Homo sapiens
Database: GTRD 20.06
Method: at least one ChIP-seq meta-cluster of the factor in the promoter, -1000 to +100 bp from the transcription start site

Bound genes (1086):
AARSD1, ABCA2, ABCA4, ABCB9, ABCC10, ABCC11, ABHD1, ABR, AC004948.1, AC005381.1, AC005785.1, AC006064.1, AC006111.3, AC006159.2, AC007749.1, AC008040.5, AC008805.2, AC009041.1, AC009133.2, AC009152.1, AC009163.4, AC009163.7, AC013356.3, AC015802.3, AC020663.3,
AC020765.2, AC023481.1, AC024575.1, AC026726.1, AC027601.4, AC068888.2, AC078795.3, AC079171.1, AC087164.1, AC087430.1, AC090415.2, AC090948.2, AC092162.2, AC093227.1, AC098820.3, AC099518.6, AC100782.1, AC104985.1, AC109495.1, AC111170.2, AC118344.1, AC124283.1, AC127522.1, AC136188.1, AC243585.1,
AC243830.2, AC245140.1, AC245187.1, ACAA2, ACACA, ACAD9, ACHE, ACOT7, ACTMAP, ACTN2, AD000671.3, ADAM11, ADAM30, ADAMTS6, ADD1, ADORA2A, ADRA2A, AFTPH, AGPAT4, AHR, AKAP4, AKT2, AL008721.2, AL020994.1, AL031668.1,
AL117348.1, AL138830.1, AL157371.1, AL157392.3, AL158207.2, AL158211.2, AL161638.2, AL162274.1, AL162497.1, AL356055.1, AL358394.1, AL512357.1, AL512770.1, AL512785.1, AL513327.3, AL589739.1, AL591504.1, AL592166.1, AL592309.2, AL645465.1, AL645608.2, AL691482.3, ALAS1, ALKBH5, ALS2CL,
ANK2, ANKRD13A, ANKRD16, ANKRD26, ANKRD28, ANKRD34B, ANO10, ANXA4, AOAH, AP001266.2, AP001599.1, AP003059.1, AP003123.1, AP003467.1, AP1B1P1, AP1M2P1, AP5S1, APP, ARHGAP26, ARID4B, ARL16, ARPC2, ARRB1, ATF7IP2, ATG7,
ATP1A4, ATP5MFP1, ATP7B, ATP9B, ATXN2, AZIN2, B2M, B4GAT1, B4GAT1-DT, BABAM1, BACE1, BANF1, BCAS3, BDKRB2, BDNF, BEND6, BEST1, BLVRB, BMP1, BMS1P1, BNIPL, BORCS5, BRAP, BRCA2, BUD31,
C11orf58, C19orf47, C1orf232, C5orf58, C7, CA7, CABP1-DT, CABYR, CACNA2D1, CADM3, CALML6, CAMTA1, CAPG, CARS2, CASC2, CASKIN2, CATSPERQ, CBX5, CC2D1B, CC2D2B, CCDC185, CCN6, CCND2, CCNE1, CCNL1,
CCR5AS, CCRL2, CD164, CD27, CD2AP, CD46P1, CD63, CD84, CDC42, CDIP1, CDK2AP1, CDK5RAP2, CDON, CEACAM4, CEACAM6, CEP44, CERK, CFAP119, CFAP144P1, CFAP298, CFAP96, CFAP97P1, CGRRF1, CHCT1, CHFR,
CHMP6, CHUK, CIB2, CIDEA, CLDN14, CLEC16A, CLEC1A, CLIC5, CLYBL, CNIH3, CNNM1, CNOT8, COL16A1, COL24A1, COPS7B, COQ8B, CPAMD8, CPD, CPSF3, CPVL-AS2, CR1L, CRAT, CREB3, CREBBP, CREBRF,
CSF2RA, CSNK1G1, CSPG4, CT62, CTBP2, CTHRC1P1, CTNNA1, CTPS1, CTSB, CTSS, CTTNBP2NL, CUZD1, CXXC5, CYBC1, CYLD-AS1, CYP2AC1P, CYP2C8, CYP2E1, CYTH1, DAAM2, DAAM2-AS1, DBNL, DCD, DCHS2, DCTN4,
DDX39B, DDX3P2, DEGS2, DENND3, DGKA, DHX38, DLG1, DLGAP1-AS3, DMPK, DNAH14, DNAJA1, DNAJB6, DNAJC16, DNAJC8, DNM1, DNM3, DNMT1, DOC2A, DOCK5, DPEP1, DPF1, DPH7, DPP8, DPPA3P3, DQX1,
DSG4, DST, DTNBP1, DYNC1I1, DYNC1LI2, DYNLT2, DYRK2, EDRF1-DT, EGFL8, EGFLAM-AS2, EGLN2, EHMT2, EIF1AD, EIF3K, EIF4B, ELMOD2, ELOCP18, ELOVL6, EMD, EML2, ENO1, ENSG00000120341, ENSG00000124224, ENSG00000165121, ENSG00000179362,
ENSG00000181222, ENSG00000188280, ENSG00000197099, ENSG00000204071, ENSG00000213204, ENSG00000213216, ENSG00000215156, ENSG00000215158, ENSG00000217566, ENSG00000218596, ENSG00000219201, ENSG00000219575, ENSG00000221406, ENSG00000224856, ENSG00000225591, ENSG00000225742, ENSG00000225797, ENSG00000226064, ENSG00000226148, ENSG00000226324, ENSG00000226536, ENSG00000227160, ENSG00000227179, ENSG00000227610, ENSG00000227946,
ENSG00000228480, ENSG00000228657, ENSG00000228817, ENSG00000228825, ENSG00000228909, ENSG00000228918, ENSG00000228941, ENSG00000229906, ENSG00000229910, ENSG00000230021, ENSG00000230428, ENSG00000231162, ENSG00000231622, ENSG00000231703, ENSG00000231758, ENSG00000232135, ENSG00000232728, ENSG00000233877, ENSG00000234678, ENSG00000235189, ENSG00000235677, ENSG00000236240, ENSG00000236337, ENSG00000236852, ENSG00000236867,
ENSG00000237550, ENSG00000237746, ENSG00000239112, ENSG00000240524, ENSG00000240793, ENSG00000240875, ENSG00000242246, ENSG00000243568, ENSG00000245526, ENSG00000245750, ENSG00000248926, ENSG00000249176, ENSG00000249786, ENSG00000250519, ENSG00000251301, ENSG00000252409, ENSG00000252839, ENSG00000253394, ENSG00000253546, ENSG00000253993, ENSG00000255409, ENSG00000256681, ENSG00000257464, ENSG00000258691, ENSG00000258935,
ENSG00000259608, ENSG00000259664, ENSG00000260031, ENSG00000260219, ENSG00000261245, ENSG00000261423, ENSG00000263606, ENSG00000263873, ENSG00000264058, ENSG00000265907, ENSG00000266899, ENSG00000267001, ENSG00000267120, ENSG00000267239, ENSG00000267265, ENSG00000267417, ENSG00000267786, ENSG00000268083, ENSG00000269054, ENSG00000269181, ENSG00000271698, ENSG00000272884, ENSG00000273112, ENSG00000273373, ENSG00000273612,
ENSG00000273677, ENSG00000274836, ENSG00000275395, ENSG00000276397, ENSG00000276689, ENSG00000276940, ENSG00000277013, ENSG00000278045, ENSG00000278999, ENSG00000279016, ENSG00000279103, ENSG00000279179, ENSG00000279443, ENSG00000279988, ENSG00000280349, ENSG00000280432, ENSG00000280453, ENSG00000280607, ENSG00000282501, EPN2, ERCC6, ERICH3, EVI5L, EXOC4, EXOC5P1,
EXOSC2, FABP5P5, FAM114A2, FAM180B, FAM184A, FAM204A, FAM215A, FAM3B, FAM81A, FBL, FBLL1, FBXO17, FCGR2A, FCHO1, FCSK, FEM1B, FGF11, FIMP1, FLII, FLNA, FMR1, FNDC11, FOXP1, FRG1HP, FTCD,
FUS, FUT6, GABARAPL3, GALNT12, GAS2L3, GATAD2B, GCNT3, GFRA3, GIPR, GJC3, GLUD1P2, GMEB2, GNAS, GNG4, GNLY, GON4L, GPC5-AS1, GPCPD1, GPHB5, GPI, GPR162, GPR183, GPSM2, GRAMD2A, GRB7,
GSG1L, GSK3A, GTPBP2, H1-5, HAUS5, HDAC8, HDDC2, HEPH, HEXD, HGS, HIGD1C, HMCN1, HNRNPA3P3, HNRNPDP2, HNRNPH1, HNRNPH3, HNRNPL, HNRNPR, HOMEZ, HR, HSF5, HSH2D, HYCC2, ICMT-DT, IDE,
IFNA4, IFT56, IGDCC4, IGF2R, IGHV3-30-2, IGHVII-28-1, IGHVII-44-2, IGLV2-33, IL13RA2, IL24, IL31RA, IPPK, IQCH-AS1, IRF5, ITGAL, ITGB2, ITGB3BP, ITGB4, KALRN, KCTD15, KDM2B, KDM3A, KEAP1, KLC1, KLC4,
KLHL31, KLK1, KLRB1, KPNA3, KPNA4P1, KPNB1, KRT15, KRT17, KRT18P60, KRT222, KRT7, KRTAP9-6, LAT, LDLRAD4, LGALS3BP, LGI4, LINC00184, LINC00343, LINC00665, LINC00690, LINC00910, LINC01485, LINC01614, LINC01623, LINC01794,
LINC01886, LINC01999, LINC02243, LINC02312, LINC02426, LINC02529, LINC02537, LINGO1, LIPG, LMBR1, LMO3, LNCEGFL7OS, LOC100128093, LOC100287792, LOC100420514, LOC100421558, LOC100422263, LOC105371090, LOC105371508, LOC105372266, LOC105375556, LOC105379196, LOC107984948, LOC124900321, LOC124900375,
LOC124900438, LOC124900441, LOC124901165, LOC124901509, LOC124903615, LOC400627, LOH12CR2, LONRF1, LRRC23, LRRC34, LRRC37A16P, LRRC75A, LTBP2, LTBP4, MACF1, MAD2L1BP, MAN2A2, MAP3K10, MAP3K21, MAP3K5-AS1, MAP3K7CL, MAP4K1, MAP4K5, MAPT, MAZ,
MCRS1, MDC1, MDM2, MED15, MED18, MEF2A, MEF2C-AS1, METAP1D, Metazoa_SRP, METTL15, METTL17, MGAT5, MICAL3, MIPEPP3, MIR1268A, MIR1271, MIR1321, MIR300, MIR302A, MIR302C, MIR302CHG, MIR302D, MIR3153, MIR3173, MIR3194,
MIR365BHG, MIR367, MIR374A, MIR3912, MIR3976, MIR4322, MIR4460, MIR4466, MIR4480, MIR4481, MIR4521, MIR4645, MIR4725, MIR5087, MIR545, MIR548AP, MIR6068, MIR6074, MIR641, MIR6782, MIR6783, MIR6796, MIR9-3HG, MLF2, MLST8,
MMP3, MMS22L, MN1, MOK, MROH8, MRPL58, MRPS31P5, MSI2, MT-ND4, MT-ND4L, MT-RNR1, MT-TF, MT-TR, MTATP6P31, MTCO3P12, MTCO3P31, MTMR9-AS1, MUC22, MVB12A, MYBPC1, MYCBP, MYCBPAP, MYEOV, MYLK3, MYO19,
MYO1E, MYRIP, NAALAD2, NACA, NAPB, NAPSA, NBPF1, NCF4, NCMAP, NCOA4, NCOA7, NDUFA3P4, NDUFB3, NEFH, NEK3, NEURL4, NEUROG3, NFASC, NFATC4, NFILZ, NKIRAS1, NKX1-2, NLRP2, NOL4, NPM1,
NPR2, NR2C2, NRAD1, NT5C2, NT5DC3, NUP210L, NUP214, NUP85, OGFOD2, OLIG1, OR2F1, OR4W1P, OR9R1P, PAF1, PARP6, PAX6, PBRM1, PCDH7, PCDHGA9, PCK1, PDCD6IP, PDE4B, PDE8B, PDLIM1, PDZD2,
PELATON, PHF7, PHKG2, PHLPP2, PIDD1, PIK3C2B, PILRA, PITX1, PKM, PKN1, PKN3, PLD1, PLD3, PLEKHA7, PLEKHG2, PLK3, PLOD3, PLPPR4, PLSCR3, PLXDC1, POLD1, POLK, POLR1C, POLR2I, POLR2J3-UPK3BL2,
POLR3G, POMT2, POPDC1, POU2F1, POU2F2, POU2F3, POU3F2, PPEF1-AS1, PPP1CC, PPP1R10, PPP1R12B, PPP1R15A, PPP2CA, PPT1, PRDM16, PRKACB, PRKCE, PRKN, PROSER3, PRR25, PRR29-AS1, PRRG3, PRSS3, PSMC1P10, PTCD3,
PTGES3L, PTGES3L-AARSD1, PTK2, PTK2B, PTPRB, PTPRF, PWP1, PXN, RAB11FIP4, RAB31, RAB34, RAB37, RAD23A, RAD54B, RANGRF, RBFOX2, RBM28, RC3H2, RCAN3, REC8, REEP3, RFT1, RGL2, RGS6, RGS8,
RHEB, RHOBTB1, RIMKLA, RIN1, RN7SKP132, RN7SKP219, RN7SKP67, RN7SL284P, RN7SL524P, RN7SL789P, RNA5SP112, RNA5SP181, RNA5SP260, RNA5SP307, RNA5SP38, RNA5SP442, RNA5SP493, RNF10, RNF213, RNFT1, RNPS1, RNU1-133P, RNU1-75P, RNU5F-7P, RNU6-1015P,
RNU6-1019P, RNU6-1039P, RNU6-1115P, RNU6-464P, RNU6-481P, RNU6-607P, RNU6-622P, RNU6-808P, RNU6-820P, RNU6-864P, RNU6-992P, RNU6ATAC38P, RNU7-80P, RNVU1-22, RP1L1, RPH3AL, RPL10, RPL10P13, RPL11, RPL17P50, RPL23AP72, RPL29P2, RPL36AP20, RPL37P7, RPL7P54,
RPRD1B, RPS11, RPS27AP3, RPS3AP4, RPS5, RPS5P7, RPS6KA6, RRAGC-DT, RRN3, RTN4IP1, RUFY1, RUFY2, RUNDC1, RUNX2, RUSC2, RYR2, S100A4, SAFB2, SARDH, SAT1, SCAF8, SCARF1, SCIRT, SCTR, SDCCAG8,
SDS, SEC13, SEC23B, SELENOW, SEMA3E, SEPTIN11, SERF2, SERTAD4, SET, SEZ6, SFI1, SGCZ, SGIP1, SGPL1, SH3BP2, SHANK2, SHARPIN, SHCBP1, SHMT1, SKIC2, SKOR1, SLC13A3, SLC16A12, SLC17A7, SLC18A1,
SLC24A1, SLC25A17, SLC25A19, SLC25A20, SLC25A45, SLC25A6, SLC35B1, SLC35E4, SLC39A13, SLC39A3, SLC5A9, SLC61A1, SLC7A11-AS1, SLC7A4, SLC9A3P3, SLC9A5, SLCO6A1, SLTM, SMAD5, SMARCD2, SMARCD3, SMARCE1P1, SMIM29-AS1, SNCA, SNCA-AS1,
SNORA61, SNORA73A, SNORD114-25, SNORD114-7, SNORD116-3, SNORD7, SNRPA, SNRPA1, SNX2, SOBP, SPACA7BP, SPC25, SPEN, SPPL3, SPTBN4, SPX, SRCAP, SRGAP3, ST3GAL5, ST7L, STAG3, STAG3L4, STARD13, STARD6, STARD9,
STAT3, STAU1, STING1, STK3, STRN4, STXBP5-AS1, SUPT20H, SYCP2L, SYNGAP1, TACC1, TAFA2, TANC1, TARID, TAS2R4, TAS2R6P, TCEANC, TDRD9, TECR, TENT4B, TEX101, TFRC, THAP8, TIE1, TIGD2, TIGD6,
TJAP1, TM2D3, TM9SF2, TMEM116, TMEM121, TMEM132B, TMEM138, TMEM147-AS1, TMEM14C, TMEM167A, TMEM17, TMEM190, TMEM219, TMEM268, TMEM44, TMEM54, TMEM86A, TMEM98, TMTC1, TNFAIP6, TNIK, TNKS, TNNT2, TNPO2, TNXB,
TOMM40L, TOR3A, TPH2, TRAF3IP3, TRAJ60, TRAJ61, TRAV6, TRAV8-6, TRCG1P, TRIM23, TRIM24, TRMU, TROAP, TROAP-AS1, TRPV2, TRPV5, TSEN54, TSPAN17, TTC39A, TTC39C, TTI1, TTLL4, TUBA8, TUBGCP4, TUFT1,
TXNRD2, U2AF1L4, UBA5, UBAP2L, UBB, UBE2D3P3, UBE2V2, UBFD1, UBXN6, UCK2, UFSP2, UNK, UQCRBP2, USF1, USP11, USP32, USP54, USP7, UTP6, VANGL1, VASH2, VCF2, VDAC1P13, VPS26C, VTRNA1-3,
WDR26, WFIKKN2, WIZ, WNT11, WT1, WT1-AS, XPA, XPNPEP1, XPO5, XPO6, YIPF3, YJU2, YWHAH, Y_RNA, ZAR1L, ZBTB17, ZCCHC7, ZNF16, ZNF17, ZNF223, ZNF225-AS1, ZNF284, ZNF292, ZNF320, ZNF322,
ZNF345, ZNF407, ZNF461, ZNF540, ZNF573, ZNF593, ZNF625, ZNF646, ZNF775, ZSCAN29, ZSWIM4
